proton-transporting ATPase activity, rotational mechanism
Caenorhabditis elegans, Gene Ontology annotations

Enables the transfer of protons from one side of a membrane to the other by a rotational mechanism according to the reaction: ATP + H2O + 4 H+(in) => ADP + phosphate + 5 H+(out).

Identifier: GO:0046961
Synonyms: hydrogen ion transporting ATPase activity, rotational mechanism
Parent terms: is a proton transmembrane transporter activity; is a ATPase-coupled monoatomic cation transmembrane transporter activity; is a ATPase activity, coupled to transmembrane movement of ions, rotational mechanism
Aspect: molecular function
Evidence codes: IBA biological aspect of ancestor; IEA electronic annotation; NAS non-traceable author statement

Genes annotated directly (3):
- vha-11 (V-type proton ATPase subunit C): enables, IEA; IBA
- vha-12 (V-type proton ATPase subunit B 1): enables, NAS PMID:15866168; IEA
- vha-8 (V-type proton ATPase subunit E): enables, IEA; IBA

Genes annotated directly: enables, IEA (7):
- vha-9 (putative V-type proton ATPase subunit F)
- vha-1 (V-type proton ATPase 16 kDa proteolipid subunit c 1)
- spe-5 (V-type proton ATPase subunit B 2)
- vha-2 (V-type proton ATPase 16 kDa proteolipid subunit c 3)
- vha-15 (putative V-type proton ATPase subunit H 2)
- vha-18 (putative V-type proton ATPase subunit H 1)
- vha-10 (putative V-type proton ATPase subunit G)

Genes annotated directly: contributes to, IBA | enables, IEA (8):
- unc-32 (V-type proton ATPase 116 kDa subunit a 1)
- vha-13 (V-type proton ATPase catalytic subunit A)
- vha-14 (V-type proton ATPase subunit D)
- vha-16 (V-type proton ATPase subunit)
- vha-17 (V-type proton ATPase subunit e)
- vha-5 (V-type proton ATPase 116 kDa subunit a 2)
- vha-6 (V-type proton ATPase 116 kDa subunit a 3)
- vha-7 (V-type proton ATPase 116 kDa subunit a 4)
